ABCF1 (ATP binding cassette subfamily F member 1)
Homo sapiens, ENCORI (starBase) RBP targets from CLIP-seq

Bound RNAs (13):
- GMPR (guanosine monophosphate reductase)
- DHFR (dihydrofolate reductase)
- NAA38 (N-alpha-acetyltransferase 38, NatC auxiliary subunit)
- HSPA8 (heat shock protein family A (Hsp70) member 8)
- GPI (glucose-6-phosphate isomerase)
- RPL4 (ribosomal protein L4)
- GCNT1 (glucosaminyl (N-acetyl) transferase 1)
- RABGGTB (Rab geranylgeranyltransferase subunit beta)
- RCC1 (regulator of chromosome condensation 1)
- TMEM242 (transmembrane protein 242)
- TMEM107 (transmembrane protein 107)
- SORCS2 (sortilin related VPS10 domain containing receptor 2)
- MTRNR2L8 (MT-RNR2 like 8 (pseudogene))
